Organism: Homo sapiens
Source: Enrichr library Elsevier Pathway Collection
Set type: genes taking part in a curated pathway
Resource: http://www.transgene.ru/disease-pathways/

Genes (12):
EDA, EDA2R, EDAR, EDARADD, MAP2K3, MAP2K6, MAP3K14, MAP3K5, MAPK14, NFKBIA, TRAF2, TRAF6

Gene set: EctodysplasinR -> NF-kB Signaling
